Organism: Homo sapiens
Source: Enrichr library GeDiPNet 2023
Set type: genes associated with a disease
Resource: http://gedipnet.bicnirrh.res.in/

Genes (9):
- CD46 (CD46 molecule)
- CFH (complement factor H)
- CFI (complement factor I)
- CORIN (corin, serine peptidase)
- HELLPAR (HELLP associated long non-coding RNA)
- LMNA (lamin A/C)
- NOS3 (nitric oxide synthase 3)
- PPARG (peroxisome proliferator activated receptor gamma)
- STOX1 (storkhead box 1)

Gene set: Eclampsia
